# Breast_Hu06_1400genes

Organism: Homo sapiens
Source: GeneSigDB
Tissue: Breast
Study organism: Human
Platform: Agilent_Human1A
Source paper: PMID 16643655, 1300GenesList1

Breast cancer molecular subtype Intrinsic/UNC gene list which contains 1300 genes and a proliferation signature.  The geneset classifier is designed for centroid based single sample predictions (SSP) of the five intrinsic molecular subtypes.

Genes (1316):
AAGAB, ABAT, ABCC11, ABCC3, AC011330.12, AC068353.1, AC069214.1, AC087269.1, ACAT1, ACAT2, ACOT2, ACOX2, ACOX3, ACSL3, ACSS1, ACSS3, ACTA1, ACTL8, ACTR3B, ADAM33, ADAMDEC1, ADGRA3, ADGRB2, ADGRG1, ADGRV1,
ADIRF, ADPRHL1, ADRA2C, AE000661.11, AGAP3, AGFG1, AGO2, AGO4, AGR2, AGR3, AGT, AGTR1, AHCYL1, AHNAK, AHR, AIF1L, AIFM1, AK2, AK3, AK5, AKAP1, AKIRIN2, AKR1A1, AKR7A3, ALG5,
ALG8, AMFR, AMPD2, AMZ2, ANAPC11, ANKRD22, ANKRD27, ANLN, ANP32A, ANXA3, ANXA8L1, APBB2, APMAP, APOBEC3B, AQP5, AR, AREG, ARF1, ARHGDIB, ARL6IP1, ARMCX2, ARNT2, ARPC1B, ARPC5L, ASB9,
ASF1A, ASH2L, ASPHD1, ASPM, ASS1, ASS1P2, ATAD2, ATAD5, ATF5, ATF7IP2, ATL1, ATL2, ATOSA, ATOX1, ATP2B1, ATP2C2, ATP5IF1, ATP5MC1, ATP5PO, ATP6AP1, ATP6V0A4, ATP6V1B2, ATP6V1G1, ATXN10, AURKA,
AVL9, B3GNT5, BACE2, BAG1, BAG4, BAHCC1, BAMBI, BCAS1, BCL2L14, BEST4, BEX1, BEX2, BFSP1, BIK, BIRC2, BIRC5, BIVM, BKGD, BLVRA, BMERB1, BMP7, BOC, BRCA1, BRF2, BRI3,
BRI3BP, BRME1, BSDC1, BSPRY, BTF3, BTF3P11, BTG3, BTN2A2, BUB1, BUB3, BUD13, BZW1, C11orf24, C1orf226, C3orf18, C3orf52, C4A, C5orf46, C8orf33, C8orf34, C8orf44, CA12, CA8, CACNA1G, CALCA,
CALCOCO2, CALHM6, CALML4, CALML5, CAMK2N1, CAND2, CAP2, CAPN13, CAPN6, CARD14, CARTPT, CASP1, CASP3, CASP7, CATSPERZ, CBLN1, CBR1, CBR3, CBR4, CCDC150, CCDC183, CCDC43, CCDC77, CCDC88B, CCDC91,
CCL24, CCL28, CCN4, CCNB2, CCND1, CCNE1, CCNG2, CCNH, CD38, CD3D, CD4, CD58, CD59, CD70, CDC123, CDC6, CDCA5, CDCA7, CDH1, CDH3, CDK1, CDK2, CDKN2A, CDKN2D, CDKN3,
CDT1, CDV3, CEBPG, CELSR1, CENPA, CENPE, CENPF, CENPM, CENPN, CENPU, CEP350, CEP68, CERS2, CES2, CETN3, CFAP69, CFB, CGA, CGN, CGNL1, CHAF1B, CHCHD2, CHCHD5, CHI3L1, CHI3L2,
CHKA, CHMP2B, CHODL, CHRDL2, CHST2, CIRBP, CIRSR, CKLF-CMTM1, CKS1B, CKS2, CLDN3, CLDN4, CLDN8, CLEC18B, CLGN, CLIC6, CLIP4, CLNS1A, CLTC, CLU, CMAS, CMC2, CMSS1, CMTM6, CMTM7,
CNIH1, CNIH4, CNKSR3, CNOT10, CNOT2, CNOT7, CNP, CNPY2, CNTNAP2, COASY, COL11A2, COL27A1, COL4A5, COL9A1, COL9A3, COMMD10, COPS7B, COQ2, CORO6, CORT, COX14, COX20, COX5A, COX6A1, COX6C,
COX7A2, CP, CPAMD8, CPB1, CPEB3, CPEB4, CPPED1, CPSF3, CRABP1, CREB3L4, CRYBB2, CRYBG1, CRYL1, CRYZ, CSE1L, CSK, CSRP1, CSRP2, CST6, CSTB, CTAG2, CTBP2, CTD-2309M13.1, CTNNA1, CTNNAL1,
CTNND2, CTPS1, CTSA, CTSS, CTSV, CTTN, CX3CL1, CXCL9, CXXC4, CYB561, CYB5A, CYB5D2, CYB5R1, CYC1, CYP2A13, CYP4X1, CYRIB, DACH1, DAP3, DAPP1, DAZAP2, DBF4, DBI, DBN1, DBNDD2,
DCAF13, DCPH1, DCPS, DCUN1D5, DDHD2, DDX17, DDX39A, DDX60, DEF6, DEK, DESI2, DHCR7, DHRS7, DIRC1, DLK1, DLX5, DNAJA4, DNAJC1, DNAJC12, DNAJC15, DNAJC19, DNALI1, DNPH1, DQX1, DRC11,
DRC9, DSP, DTL, DTYMK, DUSP23, DUSP4, DUSP6, DVL1, DYNLT2B, DYRK4, EAF2, ECHDC1, ECHDC3, ECI2, ECSIT, EEF1A2, EFHC1, EFNA4, EFS, EFTUD2, EIF2D, EIF3M, EIF4A3, EIF4EBP1, EIF4G1,
EIF4G3, ELAC1, ELAPOR1, ELL2, ELOVL5, EMC8, EMG1, EN1, ENAH, ENDOD1, ENKD1, ENOX1, ENY2, EPHX2, EPOR, ERAP2, ERBB2, ERLIN2, ESF1, ESR1, ESRP1, ETFA, ETV6, EXO1, EXOSC9,
EXT2, EZH2, F9, FA2H, FAAH2, FABP7, FADD, FAHD1, FAM107B, FAM111A, FAM117A, FAM120A, FAM171A1, FAM174B, FAM199X, FAM216A, FAM222B, FAM241A, FAM3A, FAM3B, FAM3C2P, FANCA, FANCE, FAR2, FBL,
FBP1, FBRS, FBXL20, FBXO25, FCRL5, FDXR, FEM1B, FGF12, FGF13, FHOD1, FIG4, FIRRM, FKBP11, FMC1, FN3KRP, FNTB, FOLR1, FOXA1, FOXC1, FOXP1, FRA10AC1, FTO, FUBP1, FUCA1, FUT8,
FXYD6, FYCO1, FZD10, FZD7, FZD9, GABARAPL2, GALE, GALNT14, GALNT2, GALNT7, GAMT, GAPDH, GARS1, GART, GATA3, GATM, GBA1, GDAP1, GDI2, GGA1, GGCT, GINS3, GKAP1, GLCCI1, GLG1,
GNB4, GOLM1, GPATCH1, GPC2, GPR160, GPRC5C, GPSM1, GPSM2, GPT, GPT2, GPX7, GPX8, GRB14, GRB7, GRHL1, GSC, GSDMB, GSE1, GSK3B, GSTA1, GSTK1, GSTM3, GSTP1, GSTT1, GSTT2,
GTF2F2, GTF2I, GTF3A, GTPBP3, GTPBP4, GTSF1, GUSBP3, H1-0, H2AC19, H2AC6, H2AC8, H2AZ1, H2AZ2, H2BC12, H2BC13, H2BC17, H2BC3, H2BC4, H2BC6, H2BC7, H3-3B, H3C3, HACL1, HAGH, HAUS4,
HAUS8, HCP5, HDAC2, HDAC4, HDC, HEATR1, HEATR3, HEATR6, HEBP1, HEXIM1, HIKESHI, HINT1, HIPK2, HM13, HMBOX1, HMGB3, HNRNPA3, HNRNPDL, HOXA5, HOXA7, HOXB2, HOXB6, HOXB7, HOXC10, HOXC13,
HOXC9, HOXD3, HPS3, HSD17B2, HSF1, HSPA14, HSPA2, HTATIP2, ICMT, ID4, IDH2, IDS, IFI30, IFI44, IFI6, IFIT5, IFITM1, IFT46, IFT88, IGBP1, IGFALS, IGFBP2, IGFLR1, IGHV1-2, IGKC,
IGLJ3, IGLL1, IL13RA1, IL17B, IL20RB, IL23A, IL34, IL6ST, ILF2, IMPA2, INAVA, ING2, INHBB, INPP4B, INPP5J, INSM1, INTS4, INTS8, INTS9, IQCE, IQCN, IQGAP2, IRF4, IRF9, ISCA2,
ISG15, ISG20, ITGB4, ITPR1, ITPRID2, JAKMIP1, JCHAIN, JPT1, KAT6A, KATNA1, KATNAL2, KCNC2, KCND2, KCNN4, KCNS3, KCTD15, KCTD3, KDELR2, KDM5A, KIF13B, KIF16B, KIF24, KIN, KIRREL3, KIT,
KLHDC7B, KLHDC9, KLK5, KLK6, KLK7, KLK8, KMT2A, KNSTRN, KPLCE, KPNA2, KRABD1, KREMEN2, KRT10, KRT13, KRT15, KRT17, KRT18, KRT23, KRT37, KRT6B, KRTAP3-3, LAMA3, LAMB3, LAMP5, LAX1,
LBR, LCE1B, LDHB, LDLRAD4, LETMD1, LFNG, LGALS2, LIMA1, LIMD2, LINC00208, LLPH, LNX1, LONP2, LRBA, LRIG1, LRP6, LRP8, LRRC17, LSM1, LTB, LY6D, LYN, MACIR, MACROH2A1, MAD2L1,
MAEL, MAGEA12, MAGEA2, MAGEA3, MAGEA4, MAGI3, MAGOHB, MAL2, MAP9, MAPK8IP2, MARCO, MCM2, MCM3, MESP1, METRN, MFAP2, MFGE8, MFSD12, MGAT4B, MID1, MIEN1, MINDY1, MIOS, MIR147B, MIS18A,
MMP1, MMP7, MNAT1, MND1, MORC2, MORC4, MREG, MRFAP1, MRPL14, MRPL15, MRPL27, MRPL34, MRPL43, MRPL45, MRPL48, MRPL58, MRPL9, MRPS14, MRPS15, MRPS17, MRPS21, MRPS24, MRPS25, MRPS31, MRPS6,
MS4A1, MSH2, MSH3, MSMB, MTA1, MTA3, MTCH1, MTERF3, MTFR2, MTMR2, MUC1, MUC20, MUM1, MXI1, MYB, MYBL1, MYBL2, MYDGF, MYO10, MYO6, N4BP2L2, NAA38, NANS, NARF, NARS2,
NAT2, NAV2, NCAPG, NCEH1, NCS1, NDC80, NDE1, NDRG2, NDUFA7, NDUFAF3, NDUFB1, NDUFB10, NDUFB2, NDUFB5, NDUFB6, NDUFC2, NEBL, NEK2, NEK6, NELL2, NEURL1, NFE2L3, NFIA, NFIB, NHERF1,
NIBAN1, NINJ1, NINL, NIPSNAP3A, NKAIN1, NKX6-2, NLRP2, NLRP6, NME1, NME2, NME3, NMI, NOLC1, NOP53, NPDC1, NPEPPS, NPY, NPY1R, NRAS, NREP, NRIP1, NSA2, NSD3, NTAQ1, NTN4,
NUCB2, NUDCD1, NUDT5, NUDT6, NUF2, NXNL2, NXPE3, OCIAD2, OFD1, OGFOD3, OGFRL1, OPLAH, OSBPL3, OSR2, OSTF1, P2RX1, P2RY2, PADI2, PAGR1, PAPSS2, PARD6A, PARP1, PARP9, PAXIP1, PBK,
PBX3, PCDHB11, PCDHB16, PCDHB2, PCLAF, PCM1, PCNA, PDCD1, PDCD10, PDCD4, PDCD5, PDHA1, PDIA4, PDSS1, PDXDC1, PDXK, PEG10, PER2, PERP, PEX1, PFDN2, PGCKA1, PGM1, PHAX, PHB2,
PHGDH, PHOSPHO2, PHYH, PIGT, PIM2, PISD, PITPNC1, PKIB, PKMYT1, PLA2G4B, PLAAT1, PLAC8, PLCB1, PLCXD1, PLEK2, PLEKHH3, PLOD1, PNLIPRP2, PNMA3, PNPLA3, POLB, POLR2F, POLR2H, POMC, POP4,
POP7, POPDC2, PPDPF, PPFIA1, PPFIBP2, PPHLN1, PPIF, PPIL1, PPOX, PPP1R16A, PPP1R3C, PPP2R2D, PPP2R5A, PRAME, PRC1, PRIM2, PRKACB, PRKCB, PRKCI, PRKX, PRMT2IP, PRNP, PROSER1, PRPF18, PRPSAP1,
PRR13, PRR15L, PRSS12, PRSS16, PSD3, PSMA3, PSMA7, PSMB1, PSMC5, PSMD12, PSMD3, PSMG3, PSPH, PTGER3, PTHLH, PTK6, PTPN4, PTPN7, PTPRF, PTPRN2, PTPRT, PTRH2, PTS, PTTG1, PUM3,
PURB, PXDNL, PXMP2, PYCARD, PYCR1, QDPR, QPRT, QSOX1, RAB11FIP1, RAB11FIP4, RAB13, RAB27A, RAB30, RAB34, RAB35, RAB39B, RAB3A, RAB3IP, RAB4B, RABEP1, RABGAP1L, RACGAP1, RAD17, RAD51, RAD51AP1,
RAD52, RAD54L, RADIL, RANBP1, RARRES1, RBBP7, RBBP8, RBM47, RBM8A, RBX1, RCAN1, RCAN3, RCC1, REEP6, REG1A, RELB, REPIN1, REPS2, RERG, RESF1, RETREG1, RETREG2, RFC4, RGS10, RHBDL2,
RIBC2, RIC8A, RIDA, RIGI, RIT1, RLN2, RNF10, RNF115, RNF135, RNF216, RNF43, RNF7, RNFT2, ROPN1, RP11-106A1.2, RP11-1280I22.1, RP11-129H15.2, RP11-1A15.2, RP11-30P6.2, RP11-446E9.1, RPA3, RPF2, RPL11, RPL13, RPL15,
RPL18AP3, RPL19, RPL23A, RPL26, RPL29, RPL36, RPL36AL, RPS16, RPS4Y1, RRAGA, RRAGD, RRM1, RRM2, RSU1, RTF2, RTL6, RTN4IP1, S100A11, S100A14, S100A16, S100A9, S1PR2, SAE1, SALL2, SAR1A,
SAR1B, SBSPON, SCCPDH, SCIN, SCML1, SCPEP1, SCRIB, SDC1, SDC3, SDCCAG8, SDR16C5, SEC11A, SEC11C, SEC61G, SELENOW, SEM1, SEMA3B, SEMA3C, SERHL2, SERINC4, SERP1, SERP2, SERPINA5, SERPINB5, SFRP1,
SGCD, SGCE, SH3BGRL, SIGLEC12, SINHCAF, SIT1, SKIC8, SKP1, SLC13A3, SLC16A6, SLC18B1, SLC19A2, SLC1A1, SLC1A2, SLC22A23, SLC24A3, SLC25A29, SLC25A4, SLC27A2, SLC27A5, SLC30A8, SLC39A4, SLC39A6, SLC40A1, SLC41A3,
SLC5A6, SLC6A4, SLITRK6, SMAD2, SMCHD1, SMIM14, SMIM19, SMO, SMPD3, SMR3A, SMU1, SNF8, SNORA11D, SNORA13, SNORA27, SNORD35A, SNPH, SNRPB2, SNRPD1, SNRPD3, SNRPG, SNX7, SOBP, SOD2, SORCS1,
SOX4, SOX9, SPACA9, SPAG16, SPAG5, SPATA20, SPMIP5, SPOPL, SQLE, SQOR, SREBF1, SRI, SRPK1, SRSF6, SSR4, ST6GALNAC2, STARD3NL, STARD7, STAT1, STC2, STK24, STMN1, STX1A, STX3, STYX,
SUGT1, SUMF1, SUMO2, SUV39H2, SYAP1, SYCP2, SYNGR1, SYT17, SYTL2, TAF1B, TAF6, TANC2, TARBP1, TARS1, TASOR2, TATDN1, TBC1D12, TBC1D14, TBC1D3F, TBCA, TBL1XR1, TBX1, TC2N, TCAP, TCEAL1,
TCEAL3, TCEAL4, TCF15, TCF3, TCF7L2, TDRD7, TENT4B, TENT5C, TESK2, TFAP2B, TFCP2L1, TFF1, TFF3, TFRC, TGFBR3, THAP12, THNSL2, THSD4, THYN1, TIMCC, TIMELESS, TIMM9, TIPIN, TK1, TLE2,
TLR5, TM4SF18, TMA7, TMC6, TMEM101, TMEM121, TMEM126A, TMEM131L, TMEM132A, TMEM135, TMEM139, TMEM141, TMEM14A, TMEM186, TMEM205, TMEM45B, TMPRSS5, TMSB10, TMSB15A, TNFRSF17, TNFRSF21, TNFSF4, TNIK, TNNC2, TNNI2,
TNNI3, TOB1, TOM1L1, TOMM6, TOMM7, TOP1MT, TOP2A, TOP2B, TOPBP1, TP53BP2, TP53INP1, TP53TG1, TPD52L1, TRAF4, TRAPPC4, TRH, TRIM17, TRIM2, TRIM24, TRIM6, TRIP6, TRMT1, TRNAU1AP, TRPS1, TSG101,
TSPAN12, TSPAN13, TSPAN31, TSPAN9, TSPO, TSTD1, TTC12, TTC39A, TTK, TTLL12, TTLL4, TTYH1, TUBB3, TULP3, TXN, TYMS, TYW1, TYW2, UBE2E3, UBE2T, UBE2Z, UBL5, UBN1, UCHL1, UCHL3,
UGCG, UGGT1, UGT2B7, UNC119B, UNC13D, UTP18, UTP25, VAMP8, VAPA, VAV1, VAV3, VCX3A, VDAC2, VGLL1, VPS37B, VSX1, VWA1, WASHC5, WDR26, WDR59, WDR6, WNK1, WNT3, WNT6, WSB2,
WWP1, WWP2, XBP1, XYLT2, YBX2, YBX3, YIF1A, YIF1B, ZBED3, ZBTB4, ZCRB1, ZDHHC13, ZDHHC14, ZFAND6, ZFHX4, ZFTRAF1, ZFYVE21, ZG16B, ZNF133, ZNF165, ZNF24, ZNF250, ZNF318, ZNF432, ZNF462,
ZNF547, ZNF552, ZNF577, ZNF587, ZNF598, ZNF599, ZNF606, ZNF614, ZNF639, ZNF649, ZNF688, ZNF7, ZNF706, ZNF93, ZNHIT3, ZSCAN18
